Structure: ganglionic eminence mantle zone
Species: Mus musculus
Database: Alliance of Genome Resources curated wild-type expression
Identifier: EMAPA:38295
Parent terms: part of ganglionic eminence
Child terms with annotated genes: caudal ganglionic eminence mantle zone (1); lateral ganglionic eminence mantle zone (39); medial ganglionic eminence mantle zone (18)
Aspect: anatomical structure

Genes expressed here (10):
- Creb1 (cAMP responsive element binding protein 1): (TS20, immunohistochemistry) PMID:24642863; (TS20, RNA in situ) PMID:24642863
- Limk2 (LIM domain kinase 2): (TS21, RNA in situ) PMID:23519094; (TS23, RNA in situ) PMID:23519094
- Meis1 (Meis homeobox 1): (TS20, immunohistochemistry) PMID:24642863; (TS20, RNA in situ) PMID:24642863
- Naa25 (N(alpha)-acetyltransferase 25, NatB auxiliary subunit): (TS20, immunohistochemistry) PMID:22101279
- Ntn1 (netrin 1): (TS21, RNA in situ) PMID:12421703; (TS21, RNA in situ) PMID:9362464
- Sema6a (sema domain, transmembrane domain (TM), and cytoplasmic domain, (semaphorin) 6A): (TS21, RNA in situ) PMID:12421703
- Sox8 (SRY (sex determining region Y)-box 8): (TS22, knock-in reporter) PMID:11564878
- Srgap2 (SLIT-ROBO Rho GTPase activating protein 2): (TS23, RNA in situ) PMID:11672528
- Tuba8 (tubulin, alpha 8): (TS21, RNA in situ) PMID:19896110
- Tubb3 (tubulin, beta 3 class III): (TS20, immunohistochemistry) PMID:22101279

Further genes annotated to more specific terms (51):
- Adamts5 (ADAM metallopeptidase with thrombospondin type 1 motif 5)
- Arx (aristaless related homeobox)
- Bcl11a (BCL11 transcription factor A)
- Bcl11b (B cell leukemia/lymphoma 11B)
- Btbd9 (BTB domain containing 9)
- Cdh8 (cadherin 8)
- Cdkn1b (cyclin dependent kinase inhibitor 1B)
- Dlx1 (distal-less homeobox 1)
- Dlx5 (distal-less homeobox 5)
- Ebf1 (early B cell factor 1)
- Egr3 (early growth response 3)
- Foxp1 (forkhead box P1)
- Foxp2 (forkhead box P2)
- Foxp4 (forkhead box P4)
- Gbx1 (gastrulation brain homeobox 1)
- Gbx2 (gastrulation brain homeobox 2)
- Gucy1b1 (guanylate cyclase 1, soluble, beta 1)
- Ikzf1 (IKAROS family zinc finger 1)
- Isl1 (ISL1 transcription factor, LIM/homeodomain)
- Lhx6 (LIM homeobox protein 6)
- Lhx8 (LIM homeobox protein 8)
- Lmo3 (LIM domain only 3)
- Lmo4 (LIM domain only 4)
- Map2 (microtubule-associated protein 2)
- Map2k5 (mitogen-activated protein kinase kinase 5)
- Mef2c (myocyte enhancer factor 2C)
- Meis2 (Meis homeobox 2)
- Nkx2-1 (NK2 homeobox 1)
- Nrp2 (neuropilin 2)
- Olig2 (oligodendrocyte transcription factor 2)
- Pax6 (paired box 6)
- Pbx3 (pre B cell leukemia homeobox 3)
- Pcsk1n (proprotein convertase subtilisin/kexin type 1 inhibitor)
- Ptprd (protein tyrosine phosphatase receptor type D)
- Rapgef5 (Rap guanine nucleotide exchange factor (GEF) 5)
- Rarb (retinoic acid receptor, beta)
- Robo1 (roundabout guidance receptor 1)
- Rxrg (retinoid X receptor gamma)
- Sema3f (sema domain, immunoglobulin domain (Ig), short basic domain, secreted, (semaphorin) 3F)
- Shh (sonic hedgehog signaling molecule)
- Six3 (sine oculis-related homeobox 3)
- Sowaha (sosondowah ankyrin repeat domain family member A)
- Sox1 (SRY (sex determining region Y)-box 1)
- Sox4 (SRY (sex determining region Y)-box 4)
- Sp5 (trans-acting transcription factor 5)
- Tle1 (transducin-like enhancer of split 1)
- Tle4 (transducin-like enhancer of split 4)
- Tshz2 (teashirt zinc finger family member 2)
- Zfhx3 (zinc finger homeobox 3)
- Zfp503 (zinc finger protein 503)
- Zfp521 (zinc finger protein 521)
